Organism: Bos taurus
Source: Gene Ontology annotations
Aspect: molecular function
Evidence codes: IBA biological aspect of ancestor; IEA electronic annotation; ISS sequence or structural similarity

Genes annotated directly (4):
- GSDMD (gasdermin D): enables, IBA; IEA
- GOLPH3L (golgi phosphoprotein 3 like): enables, IEA; ISS; IBA
- PLEKHA8 (pleckstrin homology domain containing A8): enables, ISS; IEA
- GSDMA (gasdermin A): enables, IBA

Genes annotated directly: enables, IEA (10):
- ARFIP1 (ADP ribosylation factor interacting protein 1)
- ARFIP2 (ADP ribosylation factor interacting protein 2)
- GOLPH3 (golgi phosphoprotein 3)
- JPH2 (junctophilin 2)
- LANCL2 (LanC like glutathione S-transferase 2)
- OSBP (oxysterol binding protein)
- OSBPL5 (oxysterol binding protein like 5)
- PLEKHA3 (pleckstrin homology domain containing A3)
- PLEKHA5 (pleckstrin homology domain containing A5)
- RS1 (retinoschisin 1)

Genes annotated directly: enables, ISS (4):
- PLA2G4A (phospholipase A2 group IVA)
- NLRP3 (NLR family pyrin domain containing 3)
- RUBCNL (rubicon like autophagy enhancer)
- SNX3 (sorting nexin 3)

GO term: phosphatidylinositol-4-phosphate binding
Binding to phosphatidylinositol-4-phosphate, a derivative of phosphatidylinositol in which the inositol ring is phosphorylated at the 4' position.
Identifier: GO:0070273
Parent terms: is a anion binding; is a phosphatidylinositol phosphate binding
